GO term: positive regulation of secondary metabolite biosynthetic process
Species: Escherichia coli K-12
Database: Gene Ontology annotations
Description: Any process that activates or increases the frequency, rate or extent of secondary metabolite biosynthetic process.
Identifier: GO:1900378
Synonyms: activation of secondary metabolite biosynthesis; positive regulation of secondary metabolite biosynthesis; up regulation of secondary metabolite biosynthesis; up regulation of secondary metabolite biosynthetic process; up-regulation of secondary metabolite biosynthesis; up-regulation of secondary metabolite biosynthetic process
Parent terms: is a positive regulation of biosynthetic process; is a regulation of secondary metabolite biosynthetic process
Regulates: positively regulates secondary metabolite biosynthetic process
Aspect: biological process
Evidence codes: IBA biological aspect of ancestor

Genes annotated directly (1):
- ybiI (zinc finger domain-containing protein YbiI): involved in, IBA
